Disease: Combined Cerebellar and Peripheral Ataxia with Hearing Loss and Diabetes Mellitus
Species: Rattus norvegicus
Database: Rat Genome Database disease ontology annotations
Identifier: DOID:9000609
Synonyms: ACPHD; DNAJC3-RELATED CONDITION; JUVENILE-ONSET DIABETES MELLITUS-CENTRAL AND PERIPHERAL NEURODEGENERATION SYNDROME
Parent terms: is a cerebellar ataxia; is a Hearing Loss; is a diabetes mellitus
Evidence codes: ISO sequence orthology

Genes annotated directly (1):
- Dnajc3 (DnaJ heat shock protein family (Hsp40) member C3): ISO from OMIM; ISO from ClinVar PMID:25741868
